# GOBP_NUCLEOSIDE_PHOSPHATE_CATABOLIC_PROCESS

Organism: Homo sapiens
Source: MSigDB 2026.2.Hs, GO biological process

nucleoside phosphate catabolic process

Members (172):
PRKAG1, PRKAA2, PDE4A, NUDT16, PGK1, CNP, DCTPP1, PPP2CA, HDAC4, NUDT19, PDE7B, DPYD, GAPDH, SRC, NT5C, HPRT1, HK1, ENO3, INSR, ENTPD5, TYMP, ACAT1, EIF6, HK2, ENO4,
SUCLG1, GCKR, ENTPD6, TIGAR, UPB1, VNN1, NUDT5, PRKAG3, NT5M, NUDT18, SUCLA2, NUDT4, IFNG, ZBTB20, PGM1, FLCN, PDE1A, NT5C3A, SLC4A4, OGT, ENTPD8, NUDT7, SUCLG2, GNAT1, GPI,
PGK2, PDE5A, NUDT17, SIRT6, NME1, FBP1, PFKL, ARL2, NUDT11, UPP1, APP, GDA, ENO1, ZBTB7A, PSEN1, UNG, PDE7A, MLXIPL, ITPA, ALDOB, GCK, NUDT3, PDE8A, DNPH1, ACTN3,
PFKFB4, RPTOR, MLST8, ENTPD1, ADPGK, PDE8B, ENTPD2, SARM1, XDH, PRKAA1, NT5C1A, ARNT, PDE10A, CDA, DPYS, HIF1A, PKLR, MBD4, INS, MTOR, TRIM63, NUDT10, ADA, PFKFB3, HKDC1,
PNP, PGAM4, UCHL1, ACOT7, CBFA2T3, PRXL2C, NUPR1, NUDT12, HINT1, HK3, SLC2A6, NTHL1, PPARA, ALDOC, PDE2A, NT5C2, MMUT, NT5C1B, NNMT, ENTPD7, PRKACA, GAPDHS, PDE4D, ENO2, FHIT,
GIT1, VCP, ALDOA, ENTPD3, NEIL1, PKM, SAMHD1, NT5E, NUDT15, DUT, PFKM, PGAM2, BPGM, STING1, NCOR1, UPP2, SMUG1, FOXK2, PARP14, AMPD3, P2RX7, EP300, PFKFB2, PDE9A, NEIL2,
LDHA, PDE4C, ENTPD4, NUDT4B, UCP2, HDDC2, IGF1, NUDT8, PRKAG2, LINC03106, OGG1, JMJD8, MLYCD, PFKP, PGAM1, TDG, PDE4B, FITM2, FOXK1, PFKFB1, NT5DC4, TPI1

Exact source: GO:1901292
